OVCAR4
Homo sapiens, Harmonizome dataset CCLE Cell Line Gene CNV Profiles

Set type: cell line
Association: gene-cell line associations by copy number variation of gene across cell lines
Measurement: copy number variation by microarray

High copy number (1621):
KCTD16, MIR103A1, RARS1, MIR103B1, FBLL1, WWC1, BAZ2B, WDSUB1, PANK3, NUTM2A-AS1, SALL1, ADCY7, LINC00919, LINC02911, BRD7, GPR32, SNORD88C, TMEM277P, SNORD88A, SNORD88B, KLK1, ACP4, C19orf48P, MYBPC2, KLK5,
KLK6, KLK7, LRRC4B, CLEC11A, ASPDH, JOSD2, SYT3, EMC10, NR1H2, POLD1, GARIN5A, SPIB, SHANK1, KLK8, KLK9, KLK12, KLK10, KLK11, SNAR-F, C19orf81, KLK3, CTU1, KLKP1, SIGLEC7, KLK4,
SIGLEC17P, CD33, SIGLECL1, KLK2, SIGLEC8, IGLON5, CLDND2, C19orf84, VSIG10L, ETFB, NKG7, LIM2, MIR125A, MIR99B, MIRLET7E, SPACA6, SIGLEC10, LOC100129083, ZNF610, ZNF766, MIR643, ZNF480, CEACAM18, HAS1, FPR1,
LINC01530, ZNF175, SIGLEC6, SIGLEC12, OPN4, ZNF880, ZNF528, GLUD1, SNCG, ADIRF, MMRN2, PPP2R1A, MIR3936HG, PDLIM4, MIR3936, SLC22A4, AFF4, SOWAHA, UQCRQ, GDF9, SHROOM1, LEAP2, SLC22A5, IL4, CCNI2,
IL13, SEPTIN8, KIF3A, IL5, RAD50, CARINH, IRF1, MCF2L, BIRC8, FAM90A27P, CYLD, NOD2, SNX20, NKD1, TENT4B, SIGLEC9, KLK14, KLK13, LOX, ZNF845, ZNF137P, ZNF765, ZNF701, ZNF83, ZNF525,
SIGLEC5, VN1R4, VN1R2, ZNF677, ZNF808, ZNF534, WAPL, BMPR1A, AGAP11, FAM25A, LDB3, PNPLA8, DLD, LAMB1, LAMB4, FPR2, FCAR, NCR1, NLRP7, LILRP2, LILRB1, LILRB4, TMEM86B, PPP6R1, HSPBP1,
PIK3CG, PRKAR2B, EPS8L1, HBP1, SLC26A3, CBLL1, TNNT1, PTPRH, DNAAF3, SYT5, TNNI3, SLC26A4-AS1, DUS4L, BCAP29, SLC26A4, HEXIM1, HEXIM2, ZNF836, ZNF611, ZNF600, ZNF320, KBTBD12, ZNF577, ZNF613, MIR548A1,
FPR3, ZNF134, ZNF530, ZNF154, ZNF671, ZNF551, ZNF586, ZNF776, ZNF211, ZSCAN4, KIR3DL3, KIR2DL3, CFL1P1, KLLN, ZNF160, ZNF702P, ZNF415, ZNF347, ZNF816, MIR4678, MINPP1, RNF144B, ZNF578, ZNF841, ZNF614,
ZNF616, LINC02903, DNAJB9, THAP5, LILRA1, NLRP2, GP6, RDH13, ZNF350, KIR3DX1, LAIR2, LILRA2, ZNF628, NAT14, SHISA7, UBE2S, ISOC2, TMEM150B, BRSK1, RPL28, IL11, KMT5C, COX6B2, TMEM238, GARIN5B,
TMEM190, COG5, GPR22, SHCBP1, NLRP5, ZNF444, GALP, ZSCAN5B, ACBD4, NLRP8, SLITRK3, GRID1, FMNL1, FAM245A, ADRB1, ZNF460, ZNF304, TRAPPC2B, ZNF547, ZNF543, ZNF548, ZNF749, ZNF17, VN1R1, ZNF417,
ZNF419, ZNF550, ZNF772, ZNF773, ZNF667-AS1, ZNF471, MIMT1, ZNF416, PEG3-AS1, PEG3, ZIK1, FKBP1AP1, ZNF552, ZNF814, ZNF587B, ZNF587, ZNF544, TPM3P9, ZNF329, ZNF274, AFAP1L2, ZSCAN1, ZNF135, ZSCAN18, LRRN3,
SSC5D, SBK2, SBK3, ZNF579, FIZ1, MIR4754, LOC100128398, ZNF8, ZNF497, A1BG-AS1, A1BG, ZSCAN22, ZNF837, ZNF835, SMIM17, ZIM2, ZFP28, ACSL5, EIF3IP1, LOC646862, MIR2110, TDRD1, ZNF584, SLC27A5, CCDC186,
ZBTB45, ZNF649, VWA2, LINC01192, ZNF667, ZNF132, ZNF256, C19orf18, ZNF606, ZNF470, ATAD1, AURKC, ZNF805, ZNF324B, ZNF324, ZNF446, ANKRD26P1, ZNF432, SERPINI2, TARM1, OSCAR, VSTM1, MBOAT7, TSEN34, NDUFA3,
LAIR1, HNRNPA1P10, TMC4, PRPF31, CNOT3, LENG1, LILRB5, LILRA4, TFPT, LILRA5, LILRB2, ZNF615, ZBBX, SLIT3, PPP1R12C, NETO2, HDIP1, NLRP13, ZNF787, ZNF784, ZNF865, ZNF524, CCDC106, ZNF581, ZNF580,
U2AF2, NMT1, ZNF665, ZNF582, ZNF542P, ZNF582-DT, ZNF583, OTOL1, ANKRD6, USP29, SPTSSB, ZIM3, DUXA, BCHE, CELA3B, ZNF761, NLRP4, NLRP11, SPATA32, MAP3K14-AS1, ZNF813, ZNF71, CENPBD2P, MYLK3, VPS35,
ORC6, CHMP2A, TRIM28, UBE2M, KLK15, MZF1, LOC100131691, FAM226A, FAM226B, ZNF418, ZSCAN5A, SYN3, NMD3, ZNF264, PAPSS2, ZNF321P, ZNF816-ZNF321P, LOC283683, CYFIP1, TUBGCP5, NIPA1, ABLIM1, LINC00869, LRRC77P, PDCD10,
SERPINI1, DCAKD, LENG8, CDC42EP5, LENG9, MYADM, MIR522, MIR516B1, MIR518A2, MIR521-1, MIR518A1, MIR519A1, MIR527, MIR520H, MIR516A1, MIR517C, MIR518E, MIR518D, MIR523, MIR525, MIR520C, MIR520A, MIR521-2, MIR519D, MIR526A1,
MIR524, MIR520F, MIR517A, MIR517B, MIR520B, MIR518C, MIR518B, MIR518F, MIR526B, MIR1283-1, MIR519C, MIR520G, MIR520D, MIR520E, MIR519E, MIR515-1, MIR515-2, MIR1323, CACNG8, LOC284379, MIR498, MIR935, MIR512-2, MIR512-1, DPRX,
CACNG6, SLC2A13, KIF21A, MIR4752, RPS9, CACNG7, TTYH1, ABCD2, REDIC1, DOCK4, H2BC18, GPT2, DNAJA2, GOLGA6L1, GOLIM4, GOLGA8DP, ZNF28, ZNF468, ZNF549, NUTM2A, LINC00938, LILRA3, NIPA2, WHAMMP3, PSG8,
WDR49, ZNF331, PRKCG, MIR519A2, MIR516A2, MIR516B2, MIR526A2, MIR1283-2, MIR519B, ITFG1, EPN1, CPNE4, PLCD3, NLRP9, SCAF11, ARID2, SLC38A1, NTM, GXYLT1, PLEKHA8P1, YAF2, ZCRB1, RACGAP1P1, DBX2, KIF4B,
LRRK2, SLC38A2, MIR372, MIR373, MIR371B, MIR371A, NLRP12, UPK3BL1, POLR2J2, RBM24, SLC36A1, SLC36A2, ZNF300, FAT2, SLC36A3, SPINK1, HAND1, SAP30L, MIR3141, SPINK9, SYPL1, CDHR3, NAMPT, RBM22, SYNPO,
DCTN4, CD74, NDST1, PRICKLE1, PPHLN1, KDM1B, C5orf46, SCGB3A2, NELL2, EFCAB10, SPINK14, SPINK7, SPINK6, RINT1, ATXN7L1, MRPL22, LILRB3, SPINK13, TECTB, SCN10A, ACVR2B-AS1, ACVR2B, LHFPL3-AS1, KMT2E-AS1, XYLB,
EXOG, TCOF1, SCN5A, ALG10B, NMNAT3, RBP1, RBP2, SRPK2, SLC25A36, TPMT, NHLRC1, SIRPB1, PXYLP1, GPX3, ZNF300P1, CCDC71L, CCDC69, GM2A, DEK, GABRA6, ANXA6, GABRB2, LARP1, CNOT8, GEMIN5,
FBXO38, FAM114A2, MFAP3, SPARC, SAP30L-AS1, INTU, PRSS16, H4C9, LOC100270746, H2BC11, H2BC12, H2AC12, H2AC11, MIR3143, LINC00240, STK32A, RPS14, PDZRN4, CAP2, ADAMTS20, ANO6, IRAK4, PUS7L, TWF1, DPYSL3,
SIAH1, LOC100507577, LONP2, NUDCD2, CCNG1, SCN11A, GUCY2GP, JAKMIP2, MIR4639, MYLIP, NMUR2, LOC100289650, LILRA6, JAKMIP2-AS1, TRIM42, LHFPL3-AS2, FAM8A1, LINC01004, CDX1, MRPS22, COPB2, SLC6A7, ARSI, CAMK2A, KMT2E,
TAS2R16, ABT1, IL17B, SPSB4, HMGN4, TNIP1, RNF148, RNF133, G3BP1, LOC285629, ADRA1B, CCNJL, FABP6, TTC1, IL12B, PWWP2A, UBLCP1, C1QTNF2, GLRA1, LOC285627, FAXDC2, SPANXC, ATOX1, RPP40, PPP1R3G,
MIR3691, RNF7, GRK7, GUSBP2, ATP1B3, LYRM4, ZSCAN23, ZBED8, SLU7, MIR3142, PTTG1, GPX6, MIR146A, MYOZ3, GABRG2, PSG10P, DIPK2A, HTR4, SIGLEC14, XRN1, ARMC10, NAPEPLD, RPL19P12, PMPCB, ORAI2,
GRPEL2, PSMC2, DNAJC2, MIR5090, MIR4467, PCYOX1L, ALKBH4, LRWD1, POLR2J, SLC26A5, LOC100289561, MIR4285, SPDYE6, PRKRIP1, HMMR, RNF145, SLC13A1, MAT2B, MIR4645, LRRC17, FBXL13, RELN, PRAMEF10, PRAMEF4, GMPR,
ECI2, STMND1, PRP4K, FAM217A, FAM50B, FOSL2, TEX56P, MIR3912, NPM1, ZNF322, GABRP, LINC01366, MIR378E, C5orf58, FOXI1, SPINK5, POLR2J3, LOC285626, LCP2, PPP2R2B-IT1, NUP153, PDGFRB, CSF1R, MIR585, HMGXB3,
TIGD6, SLC26A2, YIPF5, ADRB2, BTN3A1, BTN2A2, BTN3A2, HCG11, LOC285819, BTN1A1, BTN2A3P, SH2B2, BTN2A1, FEZF1, FEZF1-AS1, LOC100630923, FOXQ1, RASA2, CUX1, TMEM117, PLB1, F13A1, PPARGC1B, NRN1, GRIA1,
CD24, GALNT10, HDGFL1, EBF1, ZNF391, ZNF204P, VN1R10P, ARHGEF37, POM121L2, SMIM3, ZKSCAN4, ZSCAN26, NKAPL, ZSCAN9, TOB2P1, ZSCAN12, PGBD1, ATP10B, RPS5, CDYL, SERPINB1, LINC01600, GMDS-DT, PAQR9, LOC100507389,
FOXF2, LOC100289361, TRPC1, CHST2, U2SURP, AFAP1L1, ATXN1, SLC9A9-AS1, TRIM38, H1-1, HFE, H2AC4, H1-6, H4C3, EFCAB9, H1-2, H3C2, H2BC4, H2AC6, H4C2, PPP4R2, GABRA1, ORC5, GXYLT2, H4C1,
H3C1, UBTD2, H3C3, H2BC3, SH3PXD2B, MYL10, ZBTB38, PRL, KCNMB1, CA8, RAB2A, NBAT1, TLX3, FOXC1, AASS, PTPRZ1, MIR548F3, FGF18, SPDL1, SH3TC2, CARMN, MIR143, MIR145, CSNK1A1, ABLIM3,
WRNIP1, SSR1, SNRNP48, DSP, HULC, SLC35B3, LOC100506207, H3C8, H2BC10, FAM185A, H4C8, H4C7, H4C6, H3C7, H2BC9, BTN3A3, H3C6, H1-3, H2BC8, H2AC8, HMHB1, H1-4, H2BC5, DTNBP1, MOGAT3,
TUBB2B, VGF, AP1S1, NAT16, SERPINE1, MIR4653, SERPINB6, LINC01011, TUBB2A, LOC100507194, GOLGA8IP, BPHL, TRIM56, SERPINB9P1, SERPINB9, GK5, IRGM, NUTM2D, PUS7, NQO2, HTATSF1P2, RIPK1, POU4F3, RASA4, ID4,
MBOAT1, PLS1, PXDC1, MUC12, DPY19L2P2, PHKB, SPDYE2B, SPDYE2, GPR151, ZKSCAN3, ZSCAN31, TFDP2, ZNF184, MIR218-2, GMNN, ARHGAP26-AS1, C6orf62, RPL26L1, LOC100268168, H4C4, H2BC6, H4C5, H3C4, H2BC7, H2AC7,
ERGIC1, H3C10, LOC100131289, H2BC13, H2BC14, H2AC13, H2AC14, H4C11, ZNF165, ZSCAN12P1, H4C12, H2BC15, H2AC15, ZKSCAN8, ZSCAN16, H2AC2P, H2BC1, H2AC1, SLC17A4, SLC17A1, SLC17A2, SNORA74B, ATP6V0E1, BNIP1, CREBRF,
NKX2-5, STC2, GRXCR2, MUC17, SOX4, LOC285593, CNTN1, SLC17A3, RANBP17, SPRY4, SCGN, ARHGAP26, CADPS2, BMP6, PRELID2, NDFIP1, MYLK4, TXNDC5, LOC100130357, TBC1D7, MACROD2, MIR5197, NR3C1, SCARNA27, EEF1E1,
BLOC1S5, EEF1E1-BLOC1S5, PIP5K1P1, PLOD3, FIS1, ZNHIT1, CLDN15, CHD7, BLOC1S5-TXNDC5, IRF4, GFOD1, PSMG4, PDE6A, UFSP1, SRRT, TRIP6, EPHB4, SLC12A9, ACHE, CLSTN2, ATR, IFT22, KAAG1, MRS2, TCERG1,
TDP2, RIPOR2, SIGLEC16, PLAC8L1, PCOLCE2, SH3RF2, KIF13A, OR2B6, H1-5, H2AC16, H4C13, H3C11, DUSP1, NEURL1B, TMEM14C, TMEM14B, MAK, SIGLEC11, BOD1, WNT16, POP7, PPP2R2B, LY86-AS1, SI, GNB2,
GIGYF1, PILRB, MIR548AQ, TFR2, PCOLCE, MOSPD3, ACTL6B, SAP25, LRCH4, PCOLCE-AS1, FBXO24, AGFG2, CD83, MCUR1, NOL7, RANBP9, RREB1, LOC285768, PILRA, SPACDR, MEPCE, PPP1R35, TSC22D4, NYAP1, ZCWPW1,
KCNIP1, PMS2P1, SPDYE3, RNF182, GPC2, PVRIG, COPS6, TRAPPC14, CNPY4, GAL3ST4, CASTOR3P, STAG3, MBLAC1, MIR4658, LAMTOR4, TAF6, ING3, AP4M1, MIR93, MIR106B, MCM7, MIR25, GCM2, SYCP2L, TSPAN12,
SSH2, ZKSCAN1, ZNF3, ZSCAN21, ZNF473, MGC72080, RBM27, ALDH5A1, KIAA0319, GPLD1, HUS1B, LINC03103, SDC3, TFAP2A, TFAP2A-AS1, ACOT13, LARS1, MIR5689, LINC00518, C6orf52, H3C12, H2BC17, OR2B2, H2AC17, AZGP1P1,
AZGP1, HIVEP1, NRSN1, LY86, EDN1, PLOD2, GARRE1, ATP5MF, CPSF4, GCNT2, CPED1, PLSCR2, PLSCR5, PLSCR4, ATP5MF-PTCD1, PTCD1, BUD31, GJC3, TRIM4, OR2AE1, BHLHA15, FBXW11, FAM3C, LMTK2, PHACTR1,
CASC15, PLSCR1, FLJ16171, RIOK1, SIRT5, GLIS3-AS1, ASNS, MIR5692C2, NSG2, CYP3A43, CYP3A4, C5orf47, CPEB4, FAAP24, E2F3, CEP89, ARHGEF5, CPNE8, GMDS, KIR2DL1, ZNF302, PDCD2L, KCTD15, GPI, ZKSCAN5,
ZNF394, ZNF789, TMEM168, TMEM225B, ZSCAN25, CYP3A5, CYP3A7, CYP3A7-CYP3A51P, ZNF655, ZBED8L, ZNF277, ELOVL2-AS1, ELOVL2, PNKP, MIR4749, CDKAL1, LSM14A, HPN, FXYD3, ZNF792, SCN1B, GRAMD1A, FXYD7, FXYD1, LGI4,
HPN-AS1, ZNF473CR, IMMP2L, PAK1IP1, FAM187B, MIR4634, MSX2, CARMIL1, SLC22A23, PPP1R3A, CMAHP, PDAP1, BRI3, SMIM13, ERVFRD-1, TECPR1, EPO, SLC5A8, FXYD5, DRD1, SFXN1, PDCD5, TMEM170B, SLC17A8, NUDT19,
ANKRD27, RGS9BP, HRH2, ANO4, GAS2L3, NR1H4, PTOV1-AS1, MED25, PTOV1, FUZ, RHPN2, GPATCH1, ZAN, GPR85, SMIM30, ADTRP, SCGB1B2P, WTIP, CEBPG, PEPD, UBA2, LOC400684, ZNF507, SCGB2B2, SCGB2B3P,
NPTX2, CHST8, CEBPA-DT, SAMTOR, PUM1, CPLX2, CEBPA, VRK3, NEDD9, LOC649330, HNRNPCL1, ERVV-1, LINC00904, PPP1R2B, LSR, LOC400685, ARPC1A, ARPC1B, MIR4751, ATF5, SGCD, RFX3, SLC7A10, LRP3, TDRD12,
DEPDC4, SCYL2, GLIS3, AP2A1, KCND2, SLC7A9, INSYN2B, MIR3609, TMEM130, ERVV-2, ZNF599, ZNF181, ZNF30, UQCRFS1, TIMD4, MYH16, KPNA7, MIR3666, TENM2, HAVCR1, HAVCR2, FOXP2, RPL35A, ZNF488, BAIAP2L1,
LSMEM1, IFRD1, NUP62, MED18, PHACTR4, TSHZ3, LSM11, THG1L, SOX30, NIPAL4, KIR2DS4, TBC1D17, AKT1S1, MIR4750, TSKS, ARL10, KIAA1191, CLTB, HIGD2A, NOP16, DPY19L3, ANKRD7, LSM8, SAMD9, WDR88,
POP4, TAC1, GARIN3, MED7, ITK, CYFIP2, FNDC9, LOC202181, LMLN, MTERF1, AKAP9, CYP51A1, NAPSA, KCNC3, C19orf12, MGC16142, RBM48, LRRD1, GATAD1, LOC100505835, ANKIB1, LINC00906, KRIT1, PEX1, C5orf52,
CLINT1, FAF2, RNF44, SNAR-D, SNAR-B2, SNAR-B1, ADAM19, DOCK2, CAGE1, SMURF1, SIMC1, IL4I1, SAMD9L, EXOC2, PCLO, CTTNBP2, DLX5, DLX6, DLX6-AS1, GDF2, JARID2, GDF10, DRC9, MYH14, IZUMO2,
RBP3, KIR3DL2, SDHAF3, NAPSB, HEPACAM2, SEM1, PLEKHF1, TFPI2, GNGT1, CDHR2, SNCB, MIR4281, EIF4E1B, ANKRD18DP, TSPAN17, TRRAP, GNG11, AGAP4, PRAMEF2, CDKN2B-AS1, ZNF536, SEMA3E, SEMA3A, MDFIC, VSTM2B,
VPS50, B4GALT7, FGFR4, CAV2, CAV1, HK3, ZNF346, LOC100507387, MXD3, PRELID1, LOC100507377, RAB24, LOC643201, NSD1, CFTR, LOC100506136, FAM133B, ST7-OT3, ST7-AS2, ASZ1, MIR4652, MIR489, MIR653, CALCR, LINC01012,
GPRIN1, COL1A2, WNT2, BET1, PFN3, F12, GRK6, SLC34A1, PRR7-AS1, PRR7, RGS14, LMAN2, UIMC1, CDK6, LOC439994, COL26A1, UNC5A, TES, NRCAM, TFEC, CEP350, FAM163A, FAM153B, TOR1AIP2, TOR1AIP1,
SEMA3D, DBN1, FAM193B, TMED9, PDLIM7, DDX41, DOK3, GRM3, ELAPOR2, MIR591, FARS2, GTPBP10, LOC284395, CLDN12, NPHS2, RGSL1, LINC00272, GLUL, TDRD5, TEDDM1, RFPL4A, SERHL, MIR4490, CASD1, HNRNPAB,
PHYKPL, CEP57, MTMR2, GMCL2, ZNF354A, TEX47, TRIM64B, FAM76B, PDK4, C5orf24, PON1, CAMLG, DDX46, ST7-AS1, ST7-OT4, TMEM243, DMTF1, CATSPER3, MIR4461, TXNDC15, PCBD2, FLJ23867, LHX4-AS1, CLK4, TP53TG1,
QSOX1, MIR1260B, LHX4, JRKL, CCDC82, ZFAND4, STEAP1, DPY19L2P4, PON2, PON3, PITX1, ZNF648, ASB4, RNASEL, SRI, LOC284648, RGS16, RGS8, SHLD2, STEAP4, PEG10, SGCE, UBTFL1, MIR5692A1, SMAD5-AS1,
URI1, LOC340074, SLC25A48, IL9, CCNE1, MACROH2A1, SEC24A, CAPZA2, CFAP69, MIR1289-2, CROT, AACSP1, ZFP2, ZNF454, FSTL4, GRM6, ZNF879, ZNF354C, LHFPL3, RUNDC3B, ANGPTL1, MIR3121, ST7, FZD1, SLC25A13,
SLC25A40, STEAP2, IZUMO1R, JRKL-AS1, MARCHF8, TOR3A, FAM20B, LOC389332, MIR4424, TEX35, C1orf220, NEUROG1, CXCL14, VTRNA2-1, ABCB4, CDK14, TGFBI, LINC02900, CNBD1, NAALAD2, CHORDC1, WASHC2C, MKRN3, MIR4508, HEPHL1,
DCANP1, TIFAB, DHX9, HSPA4, NHP2, RMND5B, KIAA1614, UBE2B, CDKL3, ENDOD1, PROP1, MIR3661, DYNC1I1, DPP6, RALGPS2, STX6, LINC01699, MR1, GPR83, LECT2, IER5, ANKRD49, MRE11, SKP1, C5orf15,
VDAC1, DBF4, NPL, MTNR1B, ADAM3A, PPP2CA, SHCBP1L, BRINP2, PPP1R9A, SMAD5, ZCCHC10, ZNF354B, OR2A7, ARHGEF34P, N4BP3, ABL2, SRSF8, CACNA1E, PAPPA2, MIR488, TRHDE-AS1, MIR4693, ABCB1, RPS27, DENND4B,
SLC39A1, RAB13, JTB, CRTC2, CREB3L4, MET, S100A6, FBXL21P, RASAL2-AS1, LOC730102, TCF7, SLC27A3, GATAD2B, PIWIL4, C11orf97, FUT4, AMOTL1, JADE2, OR13A1, LAMC2, TRPC7, ACBD6, ILF2, NPR1, SNAPIN,
SMCO4, LOC728554, ZFC3H1, THAP2, FAABTP, EDEM3, SNORA8, SNORA1, SNORA32, SNORA18, MIR1304, SNORA40, TAF1D, CEP295, BKGD, SCARNA9, SNORA25, SNORD6, SNORD5, MED17, VSTM5

Low copy number (827):
MEX3D, TADA2A, REEP6, FAM174C, C19orf25, ARMH1, MBD3, PCSK4, APC2, CRSP8P, EFNA2, ADAMTSL5, GAMT, DAZAP1, RPS15, TMPO, STN1, IRX2-DT, IRX2, NDUFS6, MRPL36, IRX4, MIR4277, SLC6A3, UQCR11,
CLPTM1L, MIR4457, MIR4635, NKD2, LOC100506688, SLC6A18, SLC6A19, SLC12A7, CHRFAM7A, BRD9, MOCS2, LOC257396, LRRC14B, SLC9A3-OT1, MIR4456, EXOC3-AS1, EXOC3, SLC9A3, INA, CALHM3, NEURL1, SH3PXD2A-AS1, NT5C2, PCGF6, RPEL1,
CFAP74, TAF5, MIR1307, ATP5MK, NDUFS7, TERT, PID1, SUFU, ILDR1, LOC728613, FGFR1, SDHAP3, COMMD10, PRKCA, PLK5, DPP10, PLEKHG4B, PDCD6, AS3MT, CYP17A1, AHRR, BORCS7-ASMT, BORCS7, RHOA, ARL3,
SFXN2, ZNF592, CWF19L2, TNFRSF14, LOC115110, CIRBP, MIR5586, MIR4307, LINC01551, FOXG1, NFATC4, CBLN3, RIPK3, CMA1, GZMH, CTSG, GZMB, MUM1, TCF3, LTB4R, ADCY4, LTB4R2, CIDEB, RNF31, TINF2,
IRF9, GMPR2, TSSK4, CHMP4A, REC8, IPO4, MDP1, NEDD8, TM9SF1, NEDD8-MDP1, LINC00645, SPI1, LPCAT1, CNNM2, TRIM8, ZFTRAF1, SCAP, NYNRIN, SDR39U1, KHNYN, CTNNB1, RABGGTA, NOP9, TGM1, DHRS1,
SGK1, ONECUT3, SDHA, CCDC127, CEP72, SPATA31C1, LOC649352, FRMD4A, WBP1L, DTHD1, UGT2B28, TPPP, ZNF286A, GNA11, EFHB, WHAMMP1, NOVA1, DEFB131A, SH3PXD2A, DEFB116, DEFB115, THSD7B, ANKRD36B, ATP8B3, TRIP13,
DHRS4L2, TAFA1, VAV2, MIR548AV, NBEAL1, TPTE2P3, MLLT10P1, TAFA4, ANKRD40, STXBP6, STARD6, C18orf54, SERPINB2, HMSD, SERPINB13, SERPINB12, SERPINB7, VPS4B, KDSR, SERPINB3, LOC100131655, MC4R, FRG1BP, SNORA37, ZCCHC2,
FECH, NARS1, POLI, LUC7L3, MIR3591, MIR122, BOD1L2, ST8SIA3, ZNF236, LOC400654, SERPINB4, PMAIP1, DYNAP, TXNL1, CALHM1, SERPINB10, CDH20, TMEM92, PDK2, SAMD14, DLX3, DLX4, SGCA, COL1A1, PPP1R9B,
H1-9P, CBLN2, CCDC68, LOC642423, RAB27B, LOC400736, MRPL27, ACSF2, CHAD, RSAD1, MYCBPAP, EPN3, CACNA1G-AS1, SPATA20, ARHGAP27, EME1, LRRC59, LOC100505817, LOC100505549, SLC35B1, FAM117A, FLJ45513, TAC4, KAT7, SERPINB5,
LOC100505474, ZNF532, ANK1, TOB1, WFIKKN2, TOB1-AS1, CDH19, MBD1, CFAP53, CXXC1, LMAN1, GRP, RAX, MRPS30, MAP3K14, XYLT2, ABCC3, HOXB7, PHLPP1, LINC-ROR, CDH7, MIR5011, DSEL, LOC284080, MIR4320,
OACYLP, CPLX4, PRAMEF9, PRAMEF15, PRAMEF14, ONECUT2, HOXB-AS3, HOXB6, HOXB8, CACNG5, SERPINB8, LINC01116, MIR1246, HNRNPA3, LINC02249, MIR1258, FKBP7, SLC66A2, HSBP1L1, TXNL4A, LINC02210, ARF2P, LOC644172, ITGA3, HOXB1,
HOXB2, HOXB3, HOXB5, HOXB4, MIR10A, MBD2, TMCC2, SKA1, CACNA1G, PLEKHM1, PHB1, NXPH3, MIR634, RELCH, RNF152, LOC100505776, CACNG1, UTP18, GALR1, CWC22, NFE2L2, MIR3128, NME2, NME1, NME1-NME2,
FBXO15, TIMM21, C18orf63, CYB5A, SPAG9, PJVK, IFT70A, TTN-AS1, PSMD12, RBM45, IFT70B, PRAC2, MIR3185, HOXB13, PRAC1, MIR196A1, HOXB9, SALL3, NUAK2, LOC284578, CDK18, LEMD1-AS1, ELK4, SLC60A1, NUCKS1,
SLC45A3, MIR1203, NFE2L1, CBX1, SNX11, SEC11C, MIR4529, LOC284581, RAB29, SLC41A1, SNORA38B, NOL11, C17orf58, NGFR, KPNA2, MAMLD1, CACNG4, ATP8B1, NEUROD1, PHOSPHO1, FLJ40194, NUP35, PRKAR1A, DNAJC10, FRZB,
UBE2E3, SPOP, STH, ZDHHC11, PLEKHA3, LOC400655, PRKRA, AGPS, RBFA, TXNRD1, EID3, CALCOCO2, GIP, ATP5MC1, UBE2Z, SNF8, MIR135B, KLHDC8A, CDK5RAP3, MIR152, COPZ2, PARD6G-AS1, ICAM2, SNORD104, SNORA50C,
PRR29, PM20D1, SLC26A9, HELZ, BPTF, ALPK2, FAM66A, MIR4437, LOC440461, KCNH6, ACE, WIPI1, MIR635, TCAM1P, FTSJ3, PSMC5, GH1, SMARCD2, RTTN, ZNF407-AS1, CNDP1, AMZ2, CNDP2, MBTD1, LOC100130691,
STK39, PDE11A, TTLL6, TTN, LEMD1, IGF2BP1, CFAP36, HCN1, SENP5, SMIM21, PRR15L, PNPO, SP2, DHX40, GNGT2, ABI3, CYB561, ADNP2, PTGR3, TSHZ1, FAM149A, ABCA9, MIR4524A, MIR4524B, ABCA8,
RUMY1, ABCA10, MILR1, TBKBP1, KPNB1, TBX21, DDX5, MIR5047, MIR3064, POLG2, ARHGAP27P1, PLEKHM1P1, ACTR2, MIR4663, SACK1A, SACK1A-AS1, DCAF7, RNF168, UBXN7, TACO1, TBC1D31, SMCO1, NRROS, LIMD2, WDR53,
STRADA, LOC729683, MAP3K3, TNFRSF11A, CEP19, PIGX, FBXO45, MAPT-IT1, MIR3682, CSHL1, SCN4A, CD79B, TYW1, SLC25A19, LINC00908, DIPK1C, FBXO32, MARCHF10, MRC2, LOC339803, DEMA1, SANBR, PEX13, MIR561, ZSWIM2,
ABCA5, UTP23, ZHX1, RAD21-AS1, MIR3610, C8orf76, ZHX1-C8orf76, PPP4R3B, SP6, MRPL45P2, LRRC46, SCRN2, MRPL10, AVPR1B, ABCA6, LOC100287042, MIF4GD, GGA3, MRPS7, PCYT1A, CEP95, PARD6G, MIR217, MIR216B, MIR216A,
NPEPPS, COX11, METTL2A, LRRC37A3, TM4SF19, TM4SF19-DYNLT2B, DYNLT2B, PECAM1, CCDC47, PAK2, PNPT1, GPR75, LINC00305, ITPRID2, NTAQ1, NCKAP1, CASKIN2, TSEN54, TMEM94, MIR3678, LLGL2, TFPI, SLC16A6, REL, PAPOLG,
REL-DT, PUS10, PCTP, GULP1, RAD21, TMEM100, MMD, MAP2K6, TBX2, HLF, LINC02875, TLK2, DERL1, ERN1, AARD, DSCC1, PRORSD1P, TBX4, NACA2, B4GALNT2, LINC00674, MSTN, MIR4729, ORMDL1, PMS1,
NUP85, SUMO2, TBC1D3P2, ASNSD1, EFCAB3, SLC40A1, SRGAP2, FCAMR, FCMR, IL24, PIGR, HAS2-AS1, HAS2, HIBCH, GDPD1, ITGA4, ERLEC1, ASB3, TRHR, TMEM74, DDX42, PPP1R1C, TMX3, NFATC1, DUSP19,
CD226, CALHM2, INPP1, KIF2B, CHRNA7, LINC02089, RPL23AP32, BCL11A, ENY2, EBAG9, NUDCD1, FAM171B, MIR4432, ATAD2, MIR4737, EIF3H, HEATR6, SCARNA20, DIRC1, MIR1245B, MIR1245A, MIR3606, COL3A1, MIR3129, COL5A2,
FAM91A1, RPS27A, CCDC88A, ATP9B, OSBPL7, AKAP19, TOM1L1, SMURF2, ANKAR, EFEMP1, APPBP2, IKBKE, NEMP2, RASSF5, DYRK3, NT5C, ARMC7, MFSD6, YOD1, PFKFB2, CD55, C4BPA, C4BPB, IL10, CLHC1,
TATDN1, MYL4, NDUFB9, ZNF516, SMG8, CDR2L, HID1, USH1G, OTOP2, KCTD2, FDXR, SPPL2C, GRIN2C, CHAC2, GPR75-ASB3, MTVR2, MIR3614, CERKL, PSME4, RNF139, ZNF804A, ZNF652, COL14A1, TMEM65, MTBP,
MED30, WNT3, GRB2, ARSG, TANC2, LINC00861, NHERF1, MIR3615, NAT9, CD300LF, RNFT1, KCNV1, LOC339298, CA4, KCNJ2-AS1, WFDC21P, LOC653653, FBXO28, DEGS1, TCF4, KLHL38, MTIF2, TRIB1, DEPTOR, RPS6KB1,
C1orf116, PKHD1L1, LINC00964, ZNF572, SQLE, RECQL5, SMIM5, RHEX, FBF1, YPEL2, SAMD12-AS1, OSGEPL1, MED13, NAB1, COIL, NABP1, JPT1, SLC16A5, IL20, EFCAB13, PRR11, MIR301A, ATP5PD, MRPL58, OTOP3,
FADS6, MAPT-AS1, MRPL13, SLC38A12, MIR205HG, MIR205, DGKE, TRIM25, LOC340357, TYW2, NOG, EMC2, ZC3H15, PDCD11, WNT9B, TRIM47, FSIP2, ERLN, TBC1D3P1-DHX40P1, STXBP4, ITGB3, RAB37, KCNJ16, KCNJ2, RPRML,
MIR5089, CCDC141, SLC30A8, TNFRSF11B, ZNF407, SCPEP1, MIR4742, CNIH4, WDR26, ANXA13, PIGN, WASHC5, SOCS6, RNF126P1, TRAF3IP3, C1orf74, H3-3B, TRIM65, MRPL38, GOSR2, FANCL, IRF6, CAPN8, WDR75, SAE1,
MRO, G0S2, HSD11B1, AKAP1, PPM1D, MAPKAPK2, LBR, CR2, IL19, ZACN, MIR454, GALR2, SKA2, EXOC7, CDK3, EVPL, C17orf67, CCDC185, INTS2, ZHX2, CALCRL, BROX, MIA3, AIDA, FAM177B,
TAF1A, HHIPL2, SAP30BP, SERPINB11, ITGAV, MIR320B2, SYBU, UNC13D, MIR4738, UNK, CD34, MTMR4, SEPTIN4, MIR3190, MIR3191, BBC3, SERTAD4-AS1, SERTAD4, INAFM1, CDC27, LINC00467, SOX9, LINC00536, TEN1, TEN1-CDK3,
ACOX1, MAPK4, GPRC5C, CD300A, KCNJ14, CYTH2, CCDC144BP, PPM1E, MYO1B, MIXL1, PYCR2, SDE2, LEFTY1, LEFTY2, ACBD3, LIN9, STUM, MIR4260, TP53BP2, FAM106A, CCN3, NVL, WBP2, PCGEM1, NEK2,
FER1L6-AS1, MEIS3
